negative regulation of macrophage activation (GO:0043031)
Homo sapiens, miEAA, GO Annotations mature

microRNAs (1):
hsa-miR-130a-3p
